osteogenesis imperfecta type 9
Xenopus tropicalis, Alliance of Genome Resources disease annotations

An osteogenesis imperfecta that has material basis in mutation in the PPIB gene on chromosome 15q22.

Identifier: DOID:0110349
Synonyms: OI9; OI, Type IX; Osteogenesis Imperfecta, Sillence Type II-III, Without Abnormality of Type I Collagen; osteogenesis imperfecta type IX; PPIB-RELATED CONDITION
Parent terms: is a autosomal recessive disease; is a osteogenesis imperfecta
Evidence codes: IEA electronic annotation

Associated genes (1):
- ppib (peptidylprolyl isomerase B): implicated via orthology, IEA based on PPIB (Hsa), Ppib (Mmu)
